Pathway: L-alanine degradation
Species: Homo sapiens
Database: Biocyc, Enrichment Map gene sets
Identifier: ALANINE-DEG3-PWY

Genes (2):
- GPT2 (glutamic--pyruvic transaminase 2)
- GPT (glutamic--pyruvic transaminase)
